Organism: Arabidopsis thaliana
Source: Gene Ontology annotations
Aspect: molecular function
Evidence codes: IBA biological aspect of ancestor

Genes annotated directly: enables, IBA (11):
- CDC27a (Tetratricopeptide repeat (TPR)-like superfamily protein)
- AT1G16360 (LEM3 (ligand-effect modulator 3) family protein / CDC50 family protein)
- ALIS5 (ALA-interacting subunit 5)
- AT1G54320 (LEM3 (ligand-effect modulator 3) family protein / CDC50 family protein)
- APC8 (anaphase-promoting complex subunit 8)
- HBT (CDC27 family protein)
- APC6 (anaphase promoting complex 6)
- AT5G46150 (LEM3 (ligand-effect modulator 3) family protein / CDC50 family protein)
- RPN13 (regulatory particle non-ATPase 13)
- ALIS1 (ALA-interacting subunit 1)
- APC7 (tetratricopeptide repeat (TPR)-containing protein)

Further genes annotated to more specific terms (28):
FBP7, GRF8, AT5G43930, AT5G67140, GRF6, TIR1, SLY1, AT4G02733, AT4G02760, ATCSA-1, AFB4, AFB3, AT5G06830, SKIP1, AT5G63520, GRH1, COI1, FBW2, AT5G27920, AFB5, AT4G02735, AT1G04140, AT1G19750, AT4G30640, AT4G02740,
DET1, AT5G04010, AFB2

GO term: enzyme-substrate adaptor activity
An adaptor that brings together an enzyme and its substrate. Adaptors recruit the substrate to its enzyme, thus contributing to substrate selection and specificity.
Identifier: GO:0140767
Parent terms: is a protein-macromolecule adaptor activity
Child terms with annotated genes: ubiquitin-like ligase-substrate adaptor activity (28)
